Set: abnormality of cytokine secretion
Species: Homo sapiens
Database: Harmonizome dataset GWASdb SNP-Phenotype Associations
Description: An abnormality in the production or cellular release of a cytokine (i.e., any of the non-antibody proteins made by inflammatory leukocytes and some non-leukocytic cells that affect the behavior of other cells). (Human Phenotype Ontology, HP_0011113)
Link: http://jjwanglab.org/gwasdb/gwasdb2/gwasdb2/go_trait/HP:0011113
Set type: phenotype
Association: gene-phenotype associations by manual GWAS curation
Measurement: genetic association by data aggregation from genome-wide association and other genetic association studies

Genes (12):
PMS1, CDYL2, TBX1, YWHAZ, IPO7, SUPT20H, ALG5, SLC26A11, RNF220, CHAT, SNTG1, BACH2
